Disease: Adams-Oliver syndrome 4
Species: Homo sapiens
Database: Rat Genome Database disease ontology annotations
Description: An Adams-Oliver syndrome that is characterized by aplasia cutis congenita and terminal transverse limb defects. Additional abnormalities may be present in other organs, e.g., heart, brain, and/or eyes and that has material basis in homozygous mutation in the EOGT gene on chromosome 3p14.1.
Identifier: DOID:0061346
Synonyms: AOS4; EOGT-related condition
Parent terms: is a autosomal recessive disease; is a Adams-Oliver syndrome
Evidence codes: IAGP association of genotype and phenotype

Genes annotated directly (1):
- EOGT (EGF domain specific O-linked N-acetylglucosamine transferase): IAGP from ClinVar; IAGP from OMIM; IAGP from ClinVar PMID:16199547; 5 more
